protein kinase binding
Candida tropicalis MYA-3404, Gene Ontology annotations

Binding to a protein kinase, any enzyme that catalyzes the transfer of a phosphate group, usually from ATP, to a protein substrate.

Identifier: GO:0019901
Parent terms: is a kinase binding
Aspect: molecular function
Evidence codes: IEA electronic annotation

Genes annotated directly: enables, IEA (13):
- PCL1 (Pcl1p)
- CLB4 (B-type cyclin)
- CTRG_04752 (uncharacterized protein)
- BUR2 (Bur2p)
- CTRG_05970 (uncharacterized protein)
- CTRG_02552 (uncharacterized protein)
- CLB2 (B-type cyclin)
- CTRG_04588 (TFIIH complex kinase subunit)
- CDC37 (Cdc37p)
- CLG1 (Clg1p)
- PCL2 (cyclin)
- PCL7 (Pcl7p)
- SSN8 (cyclin-dependent protein serine/threonine kinase regulator)
